# ZNF543 (zinc finger protein 543)

Organism: Homo sapiens
Source: ChEA3 tissue library, osteoblast
Content: genes co-expressed with the factor in samples of this tissue

Co-expressed genes (300):
BMP2KL, H3C13, RP11-123C21.3, H2AC12, H4C3, H4C6, H3C3, EID3, H2BC3, H4C16, H3C11, H2AC19, H3C7, H1-4, H3C10, ANKRD30BL, H4C5, ANKAR, H4C2, AP004289.1, H3C2, H4C11, RPS15AP6, RP11-160A9.3, H2AC20,
ZNF586, RP4-597J3.1, ZNF460, RP1-34B20.21, ANGPTL3, H2AC17, TAS2R9, TAS2R18P, RP11-666A8.11, APLF, RP11-410C4.2, MKRN5P, HLA-Z, RBM15, RP13-461N9.2, RP4-777G9.1, H2AC16, ELOBP4, RIMBP3C, RP11-176H8.1, WDR86, H2AC13, RP1-102G20.4, ILF2P1, PLCG2,
RAB37, H3C1, RP11-578F21.1, RTL1, TRAJ5, H4C4, CTB-159G17.4, HSBP1P1, H2AC21, AC074375.1, MAPK9, AC007327.6, SMG1P1, GPR137C, H2BC4, RP11-33B1.1, RP3-453I5.2, CTD-2008O4.1, PCNAP1, H2AC14, GPR22, RP11-277I20.2, RPL36AP48, H4C1, AC005086.3,
IPO8P1, RP11-272L13.2, PHB1P2, CSPG4P11, RP11-709A23.2, KLHL11, SNRPGP18, RP11-8L18.3, H2AC15, KCNJ13, COX6CP15, STON2, RP11-453N18.1, EML2, H2BC7, RPL17P17, SLC35E2A, SLC25A47P1, RP11-272L13.4, PRR13P1, RP11-307N16.6, CHCHD4P5, FAM204CP, OR52D1, KRT18P31,
RP11-551L14.4, NFU1P2, ZNF250, TRAPPC2P2, RP11-3K24.3, DAOA, H2AC7, GPR18, ZNF451, RP11-532F6.2, CTD-2540L5.9, MTRNR2L10, RP11-351O1.4, KLHL24, IGHV2-5, H1-5, EVI2A, LHFPL5, HECA, RPS16P5, TCP11L2, AC004945.1, IGKV1-5, RP11-81B10.2, SUMO2P14,
H3C15, H3C14, BMS1P22, ZSWIM1, SMG1P3, AC000367.1, C6orf163, CFL1P3, RPS3AP42, AP000857.2, TAS2R8, ZNF805, PPEF2, RP11-5N19.3, H2AC8, MARK2P8, IL7, OR3D1P, RPS26P5, HLA-DPB2, AC083875.2, RP11-525G12.1, ZNF557, H2BC17, POMK,
RPS20P15, RP11-21M7.2, RP11-170N16.2, AP000769.1, RP11-154D3.1, APOBEC4, AC004076.9, RP11-420B22.2, OMG, ACSM5, RP11-505P4.5, ZNF442, FBXW7, LARP4P, RP11-631M6.3, TBCAP2, OR7E13P, RP11-201O14.1, RP11-2J18.1, AIMP1P1, H2BC13, TMEM14EP, UHRF2P1, RP11-397P13.6, H2BC14,
ZNF121, RP5-916O11.3, CTC-527H23.1, RP11-1J11.1, CDHR5, AC016549.1, SNX2P2, AL358113.1, RP11-157K17.5, H2AC11, KRT8P44, RPL26P9, H2AC4, EIF4E2P1, RP11-320P11.1, LINGO3, CTB-20D2.1, AC093084.1, CTD-2381F24.1, SHOC1, RP11-767L7.1, CCDC7, KATNBL1P2, PCCA, PRDM5,
EFCAB5, RP11-44D5.1, RP11-393I2.2, PARD3, RP11-124L9.1, RP11-445J14.1, RP11-108A14.2, RP1-27C22.1, RPL3P6, RP11-384L8.2, TAS2R30, HIPK3, RP11-673D15.7, RP11-17G11.1, RPL18P10, RP11-144O23.22, HSPD1P11, LIN7C, BMS1P7, CTD-2146O16.1, RP11-680L20.1, RTEL1P1, ICA1L, DIP2C-AS1, RP11-705C15.2,
NIP7P3, RP11-2H8.4, RP11-162A12.3, AP004289.2, PM20D1, RELL1, SLC52A3, KRT18P60, MTRNR2L1, TBL1XR1, PCDHGB8P, OR10AA1P, SPATA7, CTD-2339M3.1, LGR6, GDAP2, KRT18P12, RP11-193I22.2, B3GAT1, AP002962.1, RLIMP1, RPL9P16, RP11-454F8.2, MTRNR2L13, RP11-506H20.2,
SLC1A6, AC092881.1, MTRNR2L8, DUTP7, RP4-728D4.3, TIGD1, H2BC10, VNN3P, PLLP, MRPL37P1, IGHV4-34, RSU1P3, TRIM17, USP3, TNPO1P1, RP11-795J1.2, SMG1P5, AC069213.4, RP11-697N18.1, POU5F2, ZNF141, OR2A2, RP11-226E21.4, OR7E159P, KIAA0825,
ETF1P2, ERVFRD-1, ZNF254, PTBP2, ZBTB20, BLID, OR7E2P, TSPAN19, GS1-115G20.2, SRMP2, DNAH14, RP11-288K12.1, C19orf67, RP11-330C7.3, AC003989.4, RAB5CP1, ZNF415P1, ZNF484, AP3B2, ZNRF2, RP11-687F6.4, AMFR, CEP162, RP11-484L7.2, NDUFB4P1
